cytochrome c metabolic process
Homo sapiens, Gene Ontology annotations

The chemical reactions and pathways involving cytochrome c.

Identifier: GO:1903606
Synonyms: cytochrome c metabolism
Parent terms: is a cytochrome metabolic process
Child terms with annotated genes: cytochrome c biosynthetic process (1)
Aspect: biological process
Evidence codes: IDA direct assay

Genes annotated directly (1):
- AMBP (alpha-1-microglobulin/bikunin precursor): involved in, IDA PMID:15683711

Further genes annotated to more specific terms (1):
HCCS
